carboxy-lyase activity (GO:0016831)
Danio rerio, FishEnrichr library GO Molecular Function 2018

Set type: genes annotated to a Gene Ontology molecular function

Genes (13):
- acmsd (aminocarboxymuconate semialdehyde decarboxylase)
- acod1 (aconitate decarboxylase 1)
- amd1 (adenosylmethionine decarboxylase 1)
- azin1a (antizyme inhibitor 1a)
- azin1b (antizyme inhibitor 1b)
- echdc1 (ethylmalonyl-CoA decarboxylase 1)
- irg1l (immunoresponsive gene 1, like)
- mvda (mevalonate (diphospho) decarboxylase a)
- odc1 (ornithine decarboxylase 1)
- pisd (phosphatidylserine decarboxylase)
- urad (ureidoimidazoline (2-oxo-4-hydroxy-4-carboxy-5-) decarboxylase)
- urod (uroporphyrinogen decarboxylase)
- uxs1 (UDP-glucuronate decarboxylase 1)
